Phenotype: normal mitotic S phase progression
Species: Schizosaccharomyces pombe
Database: PomBase single-locus phenotype annotations
Description: A cellular process phenotype in which progression through S phase of the mitotic cell cycle is normal (i.e. indistinguishable from wild type).
Identifier: FYPO:0003246
Synonyms: normal mitotic cell cycle progression in S; normal mitotic S phase progression during vegetative growth; normal S phase progression during mitotic cell cycle
Parent terms: is a normal mitotic cell cycle phase
Child terms with annotated genes: normal duration of mitotic S phase (7)

Genes whose perturbation gives this phenotype (7):
- swi6 (heterochromatin (HP1) family chromodomain protein Swi6): swi6delta (deletion, Other) PMID:38285941
- mrc1 (claspin): mrc1delta (deletion, Flow cytometry data) PMID:22024164
- asf1 (histone H3-H4 chaperone Asf1): asf1-33 (amino_acid_mutation, Not assayed or wild type, microscopy) PMID:22291963
- cdc13 (G2/M B-type cyclin Cdc13): cdc13-HPM (amino_acid_mutation, Not assayed or wild type, Flow cytometry data) PMID:32084401
- cdc2 (cyclin-dependent protein kinase Cdk1/Cdc2): cdc2-M26 (amino_acid_mutation, Not assayed or wild type, Flow cytometry data) PMID:9303312; cdc2-33 (amino_acid_mutation, Not assayed or wild type, Flow cytometry data) PMID:9303312
- cig2 (G1/S-specific B-type cyclin Cig2): cig2delta (deletion, Flow cytometry data) PMID:9552380
- pcf1 (histone H3-H4 chaperone, CAF assembly factor (CAF-1) complex subunit A Pcf1): pcf1delta (deletion, Flow cytometry data) PMID:18761674

Further genes annotated to more specific terms (7):
- cdc20 (DNA polymerase epsilon catalytic subunit Cdc20)
- mcm4 (MCM DNA helicase complex subunit Mcm4)
- mcm7 (DNA replication licensing factor Mcm7)
- mis4 (adherin Mis4)
- orc1 (origin recognition complex subunit Orc1)
- spd1 (ribonucleotide reductase (RNR) inhibitor)
- yox1 (MBF complex corepressor Yox1)
